GO term: L-tryptophan transmembrane transporter activity
Species: Gallus gallus
Database: Gene Ontology annotations
Description: Enables the transfer of L-tryptophan from one side of a membrane to the other. Tryptophan is 2-amino-3-(1H-indol-3-yl)propanoic acid.
Identifier: GO:0015196
Synonyms: L-tryptophan permease activity
Parent terms: is a aromatic amino acid transmembrane transporter activity; is a L-amino acid transmembrane transporter activity
Aspect: molecular function
Evidence codes: IEA electronic annotation

Genes annotated directly: enables, IEA (4):
SLC16A10, SLC16A2, SLC36A4, SLC7A5
